Set: catalytically
Species: Homo sapiens
Database: Harmonizome dataset GeneRIF Biological Term Annotations
Set type: biological term
Association: gene-biological term associations from literature-supported statements describing functions of genes
Measurement: association by literature curation

Genes (126):
- ADAR (adenosine deaminase RNA specific)
- APOM (apolipoprotein M)
- SI (sucrase-isomaltase)
- ARF1 (ARF GTPase 1)
- CTSL (cathepsin L)
- ABCG8 (ATP binding cassette subfamily G member 8)
- MMP14 (matrix metallopeptidase 14)
- HPRT1 (hypoxanthine phosphoribosyltransferase 1)
- APEX1 (apurinic/apyrimidinic endodeoxyribonuclease 1)
- GLRX2 (glutaredoxin 2)
- GNPTAB (N-acetylglucosamine-1-phosphate transferase subunits alpha and beta)
- PLA2G2A (phospholipase A2 group IIA)
- CAD (carbamoyl-phosphate synthetase 2, aspartate transcarbamylase, and dihydroorotase)
- ABCG5 (ATP binding cassette subfamily G member 5)
- KEL (Kell metallo-endopeptidase (Kell blood group))
- ADAM9 (ADAM metallopeptidase domain 9)
- DKC1 (dyskerin pseudouridine synthase 1)
- ALDH3A2 (aldehyde dehydrogenase 3 family member A2)
- FEN1 (flap structure-specific endonuclease 1)
- STAM (signal transducing adaptor molecule)
- PAH (phenylalanine hydroxylase)
- PRDX1 (peroxiredoxin 1)
- EIF3F (eukaryotic translation initiation factor 3 subunit F)
- ATM (ATM serine/threonine kinase)
- BCS1L (BCS1 ubiquinol-cytochrome c reductase complex chaperone)
- CDC25C (cell division cycle 25C)
- SERPINE2 (serpin family E member 2)
- APP (amyloid beta precursor protein)
- GPX4 (glutathione peroxidase 4)
- EZH2 (enhancer of zeste 2 polycomb repressive complex 2 subunit)
- CTSB (cathepsin B)
- EPHB2 (EPH receptor B2)
- COPS5 (COP9 signalosome subunit 5)
- NEU1 (neuraminidase 1)
- CSK (C-terminal Src kinase)
- MTM1 (myotubularin 1)
- ITCH (itchy E3 ubiquitin protein ligase)
- PRKCA (protein kinase C alpha)
- GGH (gamma-glutamyl hydrolase)
- KLK14 (kallikrein related peptidase 14)
- SNAP25 (synaptosome associated protein 25)
- AFDN (afadin, adherens junction formation factor)
- EPHB3 (EPH receptor B3)
- PGK1 (phosphoglycerate kinase 1)
- APOBEC3B (apolipoprotein B mRNA editing enzyme catalytic subunit 3B)
- MAP1LC3A (microtubule associated protein 1 light chain 3 alpha)
- CAMK4 (calcium/calmodulin dependent protein kinase IV)
- PTP4A3 (protein tyrosine phosphatase 4A3)
- PARP1 (poly(ADP-ribose) polymerase 1)
- MAPK14 (mitogen-activated protein kinase 14)
- PLA2G10 (phospholipase A2 group X)
- OGG1 (8-oxoguanine DNA glycosylase)
- WRN (WRN RecQ like helicase)
- NOX5 (NADPH oxidase 5)
- PHF8 (PHD finger protein 8)
- ALKBH7 (alkB homolog 7, RNA demethylase)
- GSTA5 (glutathione S-transferase alpha 5)
- PSEN1 (presenilin 1)
- KPNA1 (karyopherin subunit alpha 1)
- G6PC3 (glucose-6-phosphatase catalytic subunit 3)
- UBE2D1 (ubiquitin conjugating enzyme E2 D1)
- GSK3B (glycogen synthase kinase 3 beta)
- MAPKAPK2 (MAPK activated protein kinase 2)
- GSTP1 (glutathione S-transferase pi 1)
- PTPN23 (protein tyrosine phosphatase non-receptor type 23)
- ECE1 (endothelin converting enzyme 1)
- EGFR (epidermal growth factor receptor)
- APOBEC3G (apolipoprotein B mRNA editing enzyme catalytic subunit 3G)
- STK11 (serine/threonine kinase 11)
- CYP24A1 (cytochrome P450 family 24 subfamily A member 1)
- ADARB1 (adenosine deaminase RNA specific B1)
- ATG4B (autophagy related 4B cysteine peptidase)
- FANCM (FA complementation group M)
- ADAM17 (ADAM metallopeptidase domain 17)
- MUC1 (mucin 1, cell surface associated)
- CBS (cystathionine beta-synthase)
- CYP3A4 (cytochrome P450 family 3 subfamily A member 4)
- BACE1 (beta-secretase 1)
- MMP10 (matrix metallopeptidase 10)
- IDE (insulin degrading enzyme)
- PECAM1 (platelet and endothelial cell adhesion molecule 1)
- ULK4 (unc-51 like kinase 4)
- CYP2C9 (cytochrome P450 family 2 subfamily C member 9)
- DIO1 (iodothyronine deiodinase 1)
- ADSL (adenylosuccinate lyase)
- DIO3 (iodothyronine deiodinase 3)
- VRK1 (VRK serine/threonine kinase 1)
- GLS2 (glutaminase 2)
- PTPRE (protein tyrosine phosphatase receptor type E)
- MTOR (mechanistic target of rapamycin kinase)
- ADAM15 (ADAM metallopeptidase domain 15)
- PRL (prolactin)
- RABAC1 (Rab acceptor 1)
- DCP2 (decapping mRNA 2)
- LIPE (lipase E, hormone sensitive type)
- PTPRK (protein tyrosine phosphatase receptor type K)
- SIRT6 (sirtuin 6)
- AHCY (adenosylhomocysteinase)
- DUSP26 (dual specificity phosphatase 26)
- PLTP (phospholipid transfer protein)
- TGS1 (trimethylguanosine synthase 1)
- AGXT (alanine--glyoxylate aminotransferase)
- PTPRM (protein tyrosine phosphatase receptor type M)
- PTEN (phosphatase and tensin homolog)
- DUSP11 (dual specificity phosphatase 11)
- DIO2 (iodothyronine deiodinase 2)
- CXCR4 (C-X-C motif chemokine receptor 4)
- HMOX2 (heme oxygenase 2)
- ABCA1 (ATP binding cassette subfamily A member 1)
- NOS2 (nitric oxide synthase 2)
- F2 (coagulation factor II, thrombin)
- SRPK1 (SRSF protein kinase 1)
- TYK2 (tyrosine kinase 2)
- ALKBH3 (alkB homolog 3, alpha-ketoglutarate dependent dioxygenase)
- LIPC (lipase C, hepatic type)
- RYK (receptor like tyrosine kinase)
- PRMT1 (protein arginine methyltransferase 1)
- ADAMTS1 (ADAM metallopeptidase with thrombospondin type 1 motif 1)
- TERC (telomerase RNA component)
- NQO2 (N-ribosyldihydronicotinamide:quinone dehydrogenase 2)
- TERT (telomerase reverse transcriptase)
- ATP2A3 (ATPase sarcoplasmic/endoplasmic reticulum Ca2+ transporting 3)
- SAMHD1 (SAM and HD domain containing deoxynucleoside triphosphate triphosphohydrolase 1)
- IRF3 (interferon regulatory factor 3)
- HMGCL (3-hydroxy-3-methylglutaryl-CoA lyase)
- CYP2W1 (cytochrome P450 family 2 subfamily W member 1)
